Structure: MSppppaa
Species: Caenorhabditis elegans
Database: Alliance of Genome Resources curated wild-type expression
Description: Embryonic cell of pedigree MSppppaa.
Identifier: WBbt:0005990
Parent terms: is a body wall muscle cell from MS lineage; is a embryonic cell; is a VLR

Genes expressed here (3):
- elt-6 (Transcription factor elt-6): (Nematoda Life Stage, in situ reporter) PMID:11532911
- egl-18 (Putative transcription factor egl-18): (Nematoda Life Stage, in situ reporter) PMID:11532911
- hlh-1 (Myoblast determination protein 1 homolog): (Nematoda Life Stage, immunohistochemistry) PMID:2175254
